Transcription factor: HSF4 (heat shock transcription factor 4)
Species: Homo sapiens
Database: ChEA3 tissue library, osteoblast
Content: genes co-expressed with the factor in samples of this tissue

Co-expressed genes (300):
TTLL3, RP11-5A19.5, YJEFN3, RP4-800G7.2, NSUN5P1, AHSA2P, SLC23A3, IDUA, MZF1, ADAMTS13, AP1G2, MAN2C1, ZNF862, NPIPA1, SEC31B, STX16, ASIC3, PHYKPL, MICALL2, CSAD, CDK5RAP3, CLK2, PKD1P1, NXF1, TUBGCP6,
PILRB, PKD1P6, RSRP1, LCAT, CCNL2, NEIL1, INTS3, EZH1, RHBDF1, RABL2B, RP11-949J7.8, RP11-33O4.2, PAN2, RBM6, RP5-966M1.6, ZNF276, RABL2A, APBB3, CROCC, HCN3, ITIH4, CLDN15, TMEM198B, LENG8, HDAC10,
ZNF692, PARP6, SUPT7L, AC138969.4, TEPSIN, MST1, ABCC5, FHIP1B, RP13-104F24.1, CCDC78, TRIM66, RHBDL1, RECQL5, TMEM63A, GLI4, CALCOCO1, CH17-5A7.1, ACCS, SPPL2B, ACAP3, SRSF5, RBM5, P4HTM, CELF6, AP000347.2,
ZNF767P, STK36, AGAP6, PLA2G6, FBXL8, CATSPERH, FAM156A, TRPV1, PHLDB1, TAFAZZIN, SLC25A27, FAM193B, ANKZF1, TRIM52, DENND6B, MAST2, HOOK2, CYP2D6, RP13-104F24.3, EME2, RPL32P3, MRNIP, MAPK8IP3, KHNYN, SYNE4,
SH2B1, MAN2A2, VAMP1, BTBD19, LTB4R, CCDC154, RP4-583P15.15, TBC1D3L, ABCD4, ZGLP1, HEMK1, LAT, TUBG2, LIME1, CHKB, OGT, PABPC1L, DTX3, ACAD10, D2HGDH, ZNF337, SGSM2, SFSWAP, TEN1-CDK3, AGAP5,
EDA2R, IFFO1, IKBKB, NPDC1, SYNGAP1, UBE2G2, RP11-419C5.2, LUC7L, WASH5P, ECHDC2, IQCN, NDST2, RP11-958N24.1, PLXNB2, GLIS2, LTB4R2, ACAD11, ZNF83, MROH6, GPT, MKNK1, NBPF11, SRSF6, GIGYF1, MAMDC4,
MTMR11, AFG3L1P, TNS2, PKD1, SIRT7, MYL5, EP400P1, THTPA, BDH2, CD27, CCDC191, LPAR2, ANKRD24, CCDC159, SPATA18, ARMH1, AGAP4, TTC21A, MNT, STAG3L5P, ZNF577, FBF1, MST1P2, PNISR, MST1L,
ACIN1, SPIN2A, WDR27, DMWD, NEK9, MATCAP1, TMEM175, VARS2, FLYWCH1, POGZ, CRMP1, TNK2, SNRNP70, RP11-574K11.31, KAT2A, MTMR9LP, CREBZF, NISCH, DCAF8, ZNF783, PAQR6, CDK3, FAM111A, S100A1, ACAD8,
LRRC75B, CLSTN3, STAG3L2, ZSWIM8, ZFTRAF1, ATG16L2, MBD6, NBPF15, GABBR1, GBA1LP, PIGG, SRRM2, MMP25, FAM229A, STK11IP, SH3GLB2, TTC31, PRPF40B, HDAC6, LAMB2, LRRC56, MAST3, RP11-1212A22.4, DRICH1, DXO,
ENGASE, RP11-793H13.10, GSTM2, GDPD3, CCDC57, RP11-206L10.2, RNF224, VPS9D1, SLC12A4, GTF2IP20, ZNF251, RP11-927P21.5, CBLN3, NBPF8, ABCA2, WASH6P, HERC2P2, ADCY6, RPS4XP16, MOB3C, LZTR1, GBA2, CLBA1, TMPRSS9, RGL4,
SFXN3, PPIEL, CAPN3, MC1R, SETD4, AMT, DMPK, KIFC2, ASLP1, DNHD1, RBM39, ELMOD3, STAG3, ZBTB48, WSB1, ZMIZ2, SLC26A10P, TSNAXIP1, NPR2, PCED1A, GOLGA8N, CCNL1, TMEM80, ARSA, WASH2P,
SLC25A37, AP000347.4, AF011889.5, FHIP2B, JMJD7-PLA2G4B, GTF2IP12, KHDC4, MSL1, EVC, MEGF6, TAF1C, PACS2, MTHFSD, NBR2, UNC13D, ZNF117, RP11-106M3.2, ULK1, DNASE1L2, FYRD1, FADS3, CCR7, SLC27A3, RP11-309L24.4, LAMA3
